# dGDP biosynthetic process

Organism: Gallus gallus
Source: Gene Ontology annotations
Aspect: biological process
Evidence codes: IEA electronic annotation

The chemical reactions and pathways resulting in the formation of dGDP, deoxyguanosine diphosphate, (2'-deoxyguanosine 5'-diphosphate).

Genes annotated directly (1):
- A0A8V1ACL2: involved in, IEA

Identifier: GO:0006185
Synonyms: dGDP anabolism; dGDP biosynthesis; dGDP formation; dGDP synthesis
Parent terms: is a purine deoxyribonucleotide biosynthetic process; is a purine deoxyribonucleoside diphosphate biosynthetic process; is a deoxyribonucleoside diphosphate biosynthetic process; is a dGDP metabolic process
